# hepatic venous plexus

Organism: Mus musculus
Source: Alliance of Genome Resources curated wild-type expression
Aspect: anatomical structure

Genes expressed here (1):
- Pdlim7 (PDZ and LIM domain 7): (TS26, knock-in reporter) PMID:24278323

Identifier: EMAPA:36323
Parent terms: is a liver vascular element; is a venous plexus; part of venous system
